FUT8
Homo sapiens, miEAA, NPInter mature

microRNAs (31):
hsa-miR-103b, hsa-miR-1226-3p, hsa-miR-1269a, hsa-miR-1289, hsa-miR-1305, hsa-miR-17-3p, hsa-miR-186-3p, hsa-miR-1910-5p, hsa-miR-196a-3p, hsa-miR-196b-3p, hsa-miR-3120-3p, hsa-miR-3136-5p, hsa-miR-3160-3p, hsa-miR-3189-3p, hsa-miR-3198, hsa-miR-329-3p, hsa-miR-361-3p, hsa-miR-362-3p, hsa-miR-411-3p, hsa-miR-4254, hsa-miR-4258, hsa-miR-4288, hsa-miR-4308, hsa-miR-4309, hsa-miR-449b-3p,
hsa-miR-455-3p, hsa-miR-505-3p, hsa-miR-556-3p, hsa-miR-93-3p, hsa-miR-936, hsa-miR-98-5p
